Gene set: graves' disease
Species: Homo sapiens
Database: Harmonizome dataset DISEASES Text-mining Gene-Disease Association Evidence Scores
Description: An autoimmune disease of endocrine system that involves production of excessive amount of thyroid hormones, located_in thyroid gland. (Human Disease Ontology, DOID_12361)
Set type: disease
Association: gene-disease associations from automated text-mining of biomedical literature
Measurement: association by text-mining

Genes (284):
TSHR, TG, TPO, CTLA4, TRH, HLA-DRB1, PTPN22, HLA-C, CD40, FCRL3, SERPINA7, CD4, HLA-A, ICAM1, PTPN12, HLA-DQA1, PTPRD, GPR174, IL2RA, FLNB, SLC5A5, SCGB3A2, CASQ1, GAD2, INS,
LHCGR, PTPN11, CXCL10, MPO, HLA-DPB1, FASLG, SLC26A4, IGF1R, ALPG, ALPP, ALPL, IL1A, IL2, IL1B, PTH, IGF1, CD79A, HLA-DRB3, SERINC5, CASQ2, IFIH1, SST, IL6, HLA-DQA2, B3GNT1,
TNF, LHPP, CD5, IL4, CD19, DIO2, HLA-DRB4, SLC5A8, PTPN3, BGLAP, IFNA1, JSRP1, AIRE, PRTN3, THRB, FOXP3, POMC, SHBG, LNP1, ZFAT, CALCA, CXCL9, SUMO4, IL12B, GNL1,
KCNE3, CXCR3, INE1, VDR, TRIM45, VCAM1, GMFB, CD226, GPHRB, GPHRA, SELL, BACH2, ATP1B4, HLA-DQB3, CXCL11, LMOD2, PDCL3, HLA-B, CD80, CYP27B1, SDF4, ALB, HSPA1L, IL21, RNASET2,
PAX8, C4A, RSBN1, LMOD1, RTRAF, SELE, TEKT1, ZNF157, ADAD1, NUDT10, PRORP, PHTF1, CAPSL, AMY2B, HLA-DQB1, HAS2, PRL, SNX2, CLEC16A, IGKV1D-42, B3GAT1, TSHB, FCRLA, FOXE1, LPO,
PSMA6, GPX5, GPX4, CD40LG, CD276, HBA2, LTA, ARID5B, GPX1, PDCD1, CD69, PTPN21, PTPN4, SOD2, NFKB1, TAB2, IL1RN, PTPRC, HLA-DMA, CERS5, LILRP1, WDR11, MXD3, PLD4, DIO1,
PPARG, SPPL2A, BMP8A, ABCF1, IL16, ITM2A, TRAC, HLA-DPB2, SORBS1, DNAH8, FCRL5, ADRB2, GAST, SCN4A, FKBP1B, SPART, HLA-DRB5, CHRNA9, CD34, ICA1, DERL3, CD58, CD83, CD86, CDK16,
C1QTNF6, MICA, BANK1, CA1, PRSS3, CHST7, UXT, H2BC8, H2BC10, H2BC6, LHX3, PARN, BTNL2, MINK1, SELENOS, NCAM1, IL12A, FOS, ICAM2, LHFPL6, CD59, ANKRD55, NDUFA5, UEVLD, HECA,
USP11, NGDN, TTR, SEL1L, ENO3, ATP1B2, IYD, RAB3D, KMT5B, EFL1, UBASH3A, INSL5, ITIH1, COL13A1, CYP21A2, LRRN1, HSPB7, CAT, USP8, SEM1, EBF3, GPANK1, IL18, RET, CLTA,
IL10, SMARCD3, LAIR2, PDE2A, ITIH2, IL13, ARAP1, GC, ITGAM, CBLIF, HLA-E, HLX, IGFBP3, VILL, TRHDE, STAT4, SMOC2, UACA, OAT, SLC6A7, ABCB6, PLA2G1B, MUC15, CASR, CEP43,
NELFCD, ST6GAL1, ITPR3, GPR39, COG6, PSG5, TGM2, ADAT2, IFT80, LXN, NLRP1, ITGAL, ICAM3, LAD1, KALRN, CASS4, BPI, TFRC, GHRL, C9, ITGA4, SSX2IP, CD8A, TNFRSF1A, GNAI3,
SERPINA6, ESR2, CD5L, ZCCHC7, PTPN2, EBF1, ITIH3, SSTR2, LGALS3
